larval abdominal 7 lch5 neuron
Drosophila melanogaster, FlyBase phenotype annotations (phenotypic class, or the anatomical structure affected)

Any larval abdominal lch5 neuron (FBbt:00002019) that has its soma located in some larval abdominal segment 7 (FBbt:00001754).

Identifier: FBbt:00002384
Parent terms: is a larval abdominal 7 neuron; is a larval abdominal lch5 neuron

Genes whose perturbation gives this phenotype (5):
- abd-A (abdominal A): abd-A<K622> (embryonic stage) PMID:9463350
- exd (extradenticle): exd<1> (embryonic stage) PMID:9463350
- hth (homothorax): hth<52-3> (embryonic stage) PMID:9463350; hth<dtl-S142204> (embryonic stage) PMID:9463350; hth<4-4> (embryonic stage) PMID:9463350; 5 more
- insc (inscuteable): insc<Δ13> (embryonic stage) PMID:9347916
- ttk (tramtrack): ttk<1e11> PMID:9875855
